GO term: nucleotide-excision repair factor 1 complex
Species: Bos taurus
Database: Gene Ontology annotations
Description: One of several protein complexes involved in nucleotide-excision repair; possesses DNA damage recognition and endodeoxynuclease activities. In S. cerevisiae, it is composed of Rad1p, Rad10p, and Rad14p; in human the subunits are ERCC4/XPF, ERCC1 and XPA, respectively.
Identifier: GO:0000110
Synonyms: NEF1 complex; XPA-ERCC1-ERCC4 complex
Parent terms: is a nucleotide-excision repair complex
Aspect: cellular component
Evidence codes: IBA biological aspect of ancestor; IEA electronic annotation

Genes annotated directly (2):
- ERCC1 (ERCC excision repair 1, endonuclease non-catalytic subunit): part of, IEA; IBA
- ERCC4 (ERCC excision repair 4, endonuclease catalytic subunit): part of, IBA; IEA
